microRNA set: Slc6a6
Species: Mus musculus
Database: miEAA, miRTarBase mature

microRNAs (21):
mmu-miR-1187, mmu-miR-297b-5p, mmu-miR-30e-5p, mmu-miR-1198-5p, mmu-miR-324-3p, mmu-miR-541-5p, mmu-miR-511-3p, mmu-miR-425-5p, mmu-miR-136-5p, mmu-miR-297a-5p, mmu-miR-466a-5p, mmu-miR-149-5p, mmu-miR-466k, mmu-miR-466p-5p, mmu-miR-466d-5p, mmu-miR-9-5p, mmu-miR-675-3p, mmu-miR-466i-5p, mmu-miR-466e-5p, mmu-miR-297c-5p, mmu-miR-466l-5p
